CMP-N-acetylneuraminate monooxygenase activity
Rattus norvegicus, Gene Ontology annotations

Catalysis of the reaction: CMP-N-acetyl-beta-neuraminate + 2 Fe(II)-[cytochrome b5] + 2 H+ + O2 = CMP-N-glycoloyl-beta-neuraminate + 2 Fe(III)-[cytochrome b5] + H2O.

Identifier: GO:0030338
Synonyms: CMP-N-acetylneuraminic acid hydroxylase activity
Parent terms: is a oxidoreductase activity, acting on paired donors, with incorporation or reduction of molecular oxygen, another compound as one donor, and incorporation of one atom of oxygen
Aspect: molecular function
Evidence codes: IBA biological aspect of ancestor; IEA electronic annotation; ISO sequence orthology

Genes annotated directly (1):
- Cmah (cytidine monophospho-N-acetylneuraminic acid hydroxylase): enables, IEA; IBA; ISO
